Lsm1-7-Pat1 complex
Caenorhabditis elegans, Gene Ontology annotations

A conserved, heteroheptameric, cytoplasmic protein complex composed of Lsm1, Lsm2, Lsm3, Lsm4, Lsm5, Lsm6, Lsm7, and Pat1, or orthologs thereof, that shows a strong binding preference for oligoadenylated RNAs over polyadenylated RNAs. May bind further associated proteins. Facilitates the deadenylation-dependent decapping of mRNA in the P-body thereby regulating mRNA decay and subsequent degradation by the 5' to 3' pathway.

Identifier: GO:1990726
Parent terms: is a Sm-like protein family complex
Aspect: cellular component
Evidence codes: IBA biological aspect of ancestor

Genes annotated directly: part of, IBA (5):
- gut-2 (U6 snRNA-associated Sm-like protein LSm2)
- lsm-1 (U6 snRNA-associated Sm-like protein LSm1)
- lsm-3 (U6 snRNA-associated Sm-like protein LSm3)
- lsm-5 (U6 snRNA-associated Sm-like protein LSm5)
- lsm-7 (U6 snRNA-associated Sm-like protein LSm7)
